Organism: Homo sapiens
Source: ChEA3 tissue library, ovary
Content: genes co-expressed with the factor in samples of this tissue

Co-expressed genes (300):
SMO, POU5F1P4, BACH2, KRTAP3-2, KRTAP3-3, MC3R, KRTAP16-1, MTATP6P7, RP11-702F3.2, GPHB5, RTL8A, HSPB6, RP11-822E23.5, ANO8, CICP26, ST6GALNAC2P1, MYLK4, HM190170.1, RP11-330H6.5, EVPL, FP325331.1, RP11-485B17.9, PHETA1, TAF6, TIMD4,
ZNF276, KASH5, RP11-165N19.2, GGTLC2, RP11-414C16.1, NPAP1P6, AKAP8, TMEM145, CPNE6, TOB2, RP13-150K15.1, CAMK2N1, ARIH1, ZNF703, CCDC7, C11orf24, PPP2R2B, POM121C, RNF7P1, TBC1D4, LMTK2, DENND2C, DUX4, GATA1, RP11-822E23.6,
GRAMD1C, AL138479.3, APBB3, EN2, OR51S1, C9orf50, CEP170B, JAKMIP2, SCN5A, DOK4, RFX2, CTC-518B2.8, DNAI4, UTP3, ZNF618, WDR86, AP000344.4, RP11-192C21.1, MARCHF3, AGRP, HS6ST1P1, EXOC3L1, TIMM29, JMJD4, CTC-281F24.3,
DPRXP6, FAM167A, TYK2, IFFO2, KRT13, B4GALNT4, CHTF18, NRXN2, ARRB2, PKMP3, HADHB, DTX2P1, PLIN5, SEMA4C, NBL1, VASN, TSC2, BRPF1, SSPOP, ANKLE2, UBAC2, LLGL1, NOTCH3, AC116050.1, IFI27L2,
DNAH1, ZNF335, CTBP2, ROR2, WDR24, TTYH3, KAT6B, GGTLC3, KLHL32, SGCA, MAPK8IP3, RP11-313E19.1, TELO2, BRF1, SALL4P5, ANKRD20A11P, TNRC18, FOXP4, INTS1, EFEMP2, RPTOR, MAFIP, RPL29P3, MUC4, RP11-342F17.1,
KCNT1, PNMA8B, ELOF1, LRPAP1, MAG, MEX3A, GGT8P, FLRT1, LRRTM1, SHOX2, C1QTNF5, GRM4, POM121L9P, ANO9, LIMD1, GPAA1P2, VWF, TMEM204, TRAV40, TENM4, DNAAF5, GPRC5B, WDR6, ARHGEF17, NTN3,
LRRC4B, KLHL30, YY1P1, CDH8, RUSC1, EIF4ENIF1, NADSYN1, ISYNA1, MAPK10, TNS2, SDK2, PIGQ, STAG3L2, ZBTB12, DNM1, ABC13-47488600E17.1, FOXD4, CGREF1, C1QTNF4, RP11-317B3.2, MTATP6P24, TMEM132E, ZBTB45P1, GLIS2, RBMXL3,
C1QL4, PCDH8, FOXO3B, GLI2, POLR2A, SCARF2, ZNF786, OR6W1P, ZDHHC19, TEDC1, ALX4, CARINH, PKD1P1, CD248, MXRA5Y, CMTM5, CNP, FRMD4A, TCF7L1, ARX, OSBPL7, GPR20, ANGPTL2, FGF9, ARMC5,
EVA1B, MEGF6, AC092170.1, MAMDC4, FGFRL1, SIGLEC14, ZNF513, RP13-395E19.2, NDUFAF3, ELOBP4, IGLON5, TRIL, SPSB3, TCEA2, NABP1, CHST12, PKD1P6, SLC7A8, WFS1, CLIP3, KCP, IFT140, DNAJC5, LCN1P1, GDF5,
DIO3, CCDC78, KCNH2, ZSCAN25, UQCRFS1P3, HCFC1, ADRB3, E4F1, RP11-1212A22.1, SLIT1, PDZD4, RP11-697E2.12, OBSCN, FGF17, IRF2BPL, EHD3, RMDN3, VWFP1, ZIC3, LDB1, AMIGO3, BRD4, WNT9A, GAS1, FOXD4L1,
SLC13A4, LRP4, RALGDS, KCNC1, NOTCH1, LMTK1, RHCG, XAB2, ADAMTS10, CTD-2616J11.11, PTPN23, AC007389.1, MGRN1, RAB11B, ATN1, RTL8C, PCDHB18P, ARHGEF40, TSPAN9, RAB40C, LASP1NB, IDUA, MAP2K7, DCAF15, PCDHB12,
SOX21, SV2B, POU6F2, APCDD1, SEMA3G, CASKIN2, RUSF1, RP11-496I2.7, AGAP3, BTBD17, FZD2, GRK1, LCNL1, EIF4H, NTHL1, SUCLA2P1, INPP5D, ALKBH4, CASKIN1, FAM181A, BTNL9, CHRNA1, CICP14, MRPL53, CYP26B1

Transcription factor: ZNF423 (zinc finger protein 423)
